# cellular response to lithium ion

Organism: Sus scrofa
Source: Gene Ontology annotations
Aspect: biological process
Evidence codes: IBA biological aspect of ancestor; IEA electronic annotation

Any process that results in a change in state or activity of a cell (in terms of movement, secretion, enzyme production, gene expression, etc.) as a result of a lithium (Li+) ion stimulus.

Genes annotated directly (4):
- ADCY7 (adenylate cyclase 7): involved in, IEA
- CDH1 (cadherin 1): involved in, IEA
- SLC13A2 (solute carrier family 13 member 2): involved in, IBA; IEA
- SLC13A5 (solute carrier family 13 member 5): involved in, IEA

Identifier: GO:0071285
Parent terms: is a response to lithium ion; is a cellular response to metal ion
